combined oxidative phosphorylation deficiency 37
Danio rerio, Alliance of Genome Resources disease annotations

A combined oxidative phosphorylation deficiency characterized by hypotonia, failure to thrive, liver disfunction, and neurodegeneration that has material basis in homozygous or compound heterozygous mutation in MICOS13 on chromosome 19p13.3.

Identifier: DOID:0111499
Synonyms: COXPD37; MICOS13-RELATED CONDITION; MITOCHONDRIAL HEPATO-ENCEPHALOPATHY
Parent terms: is a autosomal recessive disease; is a combined oxidative phosphorylation deficiency
Evidence codes: IEA electronic annotation

Associated genes (1):
- micos13 (mitochondrial contact site and cristae organizing system subunit 13): implicated via orthology, IEA based on MICOS13 (Hsa)
